# CC tRNA cytidylyltransferase activity

Organism: Saccharomyces cerevisiae S288C
Source: Gene Ontology annotations
Aspect: molecular function
Evidence codes: IBA biological aspect of ancestor; IDA direct assay

Catalysis of the reaction: a tRNA precursor + CTP = a tRNA with a 3' CC end + 2 diphosphate.

Genes annotated directly (1):
- CCA1 (tRNA adenylyltransferase): enables, IDA PMID:23872483; IBA

Identifier: GO:0052927
Synonyms: CC-adding tRNA nucleotidyltransferase activity; CTP:tRNA cytidylyltransferase activity
Parent terms: is a cytidylyltransferase activity; is a catalytic activity, acting on a tRNA
